Organism: Homo sapiens
Source: miEAA, KEGG mature (part 2 of 2)

microRNAs, continued:
hsa-miR-7704, hsa-miR-217-5p, hsa-miR-4632-3p, hsa-miR-4778-3p, hsa-miR-1913, hsa-miR-372-3p, hsa-miR-6506-5p, hsa-miR-29c-3p, hsa-miR-605-5p, hsa-miR-4698, hsa-miR-96-5p, hsa-miR-3126-5p, hsa-miR-15a-3p, hsa-miR-4262, hsa-miR-1273h-5p, hsa-miR-569, hsa-miR-369-3p, hsa-miR-532-5p, hsa-miR-384, hsa-miR-3529-3p, hsa-miR-6821-3p, hsa-miR-3074-5p, hsa-miR-4471, hsa-miR-148b-3p, hsa-miR-509-3-5p,
hsa-miR-548ab, hsa-miR-3194-3p, hsa-miR-5010-5p, hsa-miR-591, hsa-miR-4742-5p, hsa-miR-8074, hsa-miR-8052, hsa-miR-3938, hsa-miR-513a-3p, hsa-miR-548o-5p, hsa-miR-4728-5p, hsa-miR-548x-5p, hsa-miR-6885-5p, hsa-miR-499a-5p, hsa-miR-6857-3p, hsa-miR-664b-3p, hsa-miR-4433a-3p, hsa-miR-188-3p, hsa-miR-3622b-5p, hsa-miR-4478, hsa-miR-6745, hsa-miR-6741-3p, hsa-miR-4762-3p, hsa-miR-4436b-5p, hsa-miR-548f-5p,
hsa-miR-6853-3p, hsa-miR-6807-5p, hsa-miR-619-5p, hsa-miR-6090, hsa-miR-4769-3p, hsa-miR-4258, hsa-miR-145-5p, hsa-miR-4681, hsa-miR-4301, hsa-miR-1276, hsa-miR-642b-5p, hsa-miR-4436a, hsa-miR-3161, hsa-miR-3675-3p, hsa-miR-4666b, hsa-miR-5003-5p, hsa-miR-4706, hsa-miR-1-5p, hsa-miR-6134, hsa-miR-4756-5p, hsa-miR-200b-5p, hsa-miR-6846-3p, hsa-miR-219a-5p, hsa-miR-3978, hsa-miR-1250-3p,
hsa-miR-93-3p, hsa-miR-6798-5p, hsa-miR-3154, hsa-miR-95-5p, hsa-miR-25-3p, hsa-miR-5581-3p, hsa-miR-7158-5p, hsa-miR-7846-3p, hsa-miR-639, hsa-miR-126-5p, hsa-miR-6822-5p, hsa-miR-4645-3p, hsa-miR-4783-5p, hsa-miR-5006-5p, hsa-miR-627-3p, hsa-miR-92b-5p, hsa-miR-2278, hsa-miR-302f, hsa-miR-6763-5p, hsa-miR-6878-5p, hsa-miR-1252-3p, hsa-miR-1537-5p, hsa-miR-8081, hsa-miR-4677-5p, hsa-miR-8089,
hsa-miR-29b-1-5p, hsa-miR-505-3p, hsa-miR-490-5p, hsa-miR-367-3p, hsa-miR-4770, hsa-miR-4513, hsa-miR-365a-5p, hsa-miR-590-5p, hsa-miR-3117-3p, hsa-miR-5004-3p, hsa-miR-181b-5p, hsa-miR-18a-5p, hsa-miR-4486, hsa-miR-1296-3p, hsa-miR-195-5p, hsa-miR-4254, hsa-miR-610, hsa-miR-4519, hsa-miR-4286, hsa-miR-4799-5p, hsa-miR-4755-3p, hsa-miR-6778-5p, hsa-miR-8073, hsa-miR-548l, hsa-miR-6849-5p,
hsa-miR-6895-3p, hsa-miR-4786-5p, hsa-miR-766-5p, hsa-miR-136-3p, hsa-miR-155-5p, hsa-miR-4651, hsa-miR-1827, hsa-miR-764, hsa-miR-542-3p, hsa-miR-4638-3p, hsa-miR-378h, hsa-miR-199b-5p, hsa-miR-3972, hsa-miR-4504, hsa-miR-4695-3p, hsa-miR-1246, hsa-miR-520c-3p, hsa-miR-6780b-5p, hsa-miR-23b-5p, hsa-miR-532-3p, hsa-miR-548aq-5p, hsa-miR-676-5p, hsa-miR-4455, hsa-miR-6069, hsa-miR-488-3p,
hsa-miR-490-3p, hsa-let-7f-1-3p, hsa-miR-30e-5p, hsa-miR-203b-3p, hsa-miR-4326, hsa-miR-3672, hsa-miR-4537, hsa-miR-2117, hsa-miR-5009-3p, hsa-miR-6793-3p, hsa-miR-7974, hsa-miR-548av-5p, hsa-miR-6871-5p, hsa-miR-365b-5p, hsa-miR-6868-3p, hsa-miR-455-3p, hsa-miR-637, hsa-miR-3975, hsa-miR-873-5p, hsa-miR-4434, hsa-miR-4441, hsa-miR-3692-3p, hsa-miR-134-5p, hsa-miR-7110-3p, hsa-miR-579-3p,
hsa-miR-1299, hsa-miR-1245a, hsa-miR-524-5p, hsa-miR-3661, hsa-miR-138-2-3p, hsa-miR-4707-3p, hsa-miR-548an, hsa-miR-656-3p, hsa-miR-585-3p, hsa-miR-7150, hsa-miR-95-3p, hsa-let-7a-3p, hsa-miR-548j-3p, hsa-miR-4675, hsa-miR-658, hsa-miR-4525, hsa-miR-523-5p, hsa-miR-301b-3p, hsa-miR-4693-5p, hsa-miR-191-5p, hsa-miR-520h, hsa-miR-515-3p, hsa-miR-6826-3p, hsa-miR-651-5p, hsa-miR-3678-3p,
hsa-miR-3666, hsa-miR-3611, hsa-miR-4709-3p, hsa-miR-6825-5p, hsa-miR-4308, hsa-miR-4483, hsa-miR-4439, hsa-miR-452-5p, hsa-miR-3179, hsa-miR-4647, hsa-miR-548t-3p, hsa-miR-205-5p, hsa-miR-520c-5p, hsa-miR-1910-5p, hsa-miR-6852-5p, hsa-miR-6086, hsa-miR-30c-5p, hsa-miR-6734-5p, hsa-miR-6730-5p, hsa-miR-199a-5p, hsa-miR-4793-5p, hsa-miR-26a-5p, hsa-miR-6513-5p, hsa-miR-101-3p, hsa-miR-6765-3p,
hsa-miR-200a-3p, hsa-miR-6832-5p, hsa-miR-335-5p, hsa-miR-937-5p, hsa-miR-1202, hsa-miR-204-5p, hsa-miR-539-5p, hsa-miR-6812-5p, hsa-miR-1243, hsa-miR-5583-3p, hsa-miR-6761-5p, hsa-miR-558, hsa-miR-3122, hsa-miR-20b-3p, hsa-miR-8069, hsa-miR-4793-3p, hsa-miR-7107-5p, hsa-miR-4292, hsa-miR-33b-5p, hsa-miR-3688-5p, hsa-miR-6508-3p, hsa-miR-642a-3p, hsa-miR-4795-5p, hsa-miR-411-3p, hsa-miR-4458,
hsa-miR-4261, hsa-miR-548g-5p, hsa-miR-4685-3p, hsa-miR-432-3p, hsa-miR-6787-3p, hsa-miR-3620-3p, hsa-miR-668-3p, hsa-miR-4539, hsa-miR-552-3p, hsa-miR-7847-3p, hsa-miR-939-5p, hsa-miR-6716-5p, hsa-miR-4488, hsa-miR-6869-5p, hsa-miR-6791-3p, hsa-miR-6085, hsa-miR-548ad-5p, hsa-miR-1323, hsa-miR-4749-5p, hsa-miR-4424, hsa-miR-628-3p, hsa-miR-31-5p, hsa-miR-1231, hsa-miR-125a-3p, hsa-miR-511-5p,
hsa-miR-4741, hsa-miR-5187-3p, hsa-miR-660-5p, hsa-miR-3916, hsa-miR-519b-3p, hsa-miR-4735-3p, hsa-miR-4433a-5p, hsa-miR-3130-5p, hsa-miR-17-3p, hsa-miR-8059, hsa-miR-135b-5p, hsa-miR-3529-5p, hsa-miR-8066, hsa-miR-6828-5p, hsa-miR-891b, hsa-miR-6814-3p, hsa-miR-548as-5p, hsa-miR-5007-5p, hsa-miR-371b-5p, hsa-miR-373-5p, hsa-miR-148b-5p, hsa-miR-20a-5p, hsa-miR-221-3p, hsa-miR-326, hsa-miR-1255a,
hsa-miR-548m, hsa-miR-4290, hsa-miR-6848-5p, hsa-miR-34c-5p, hsa-miR-3134, hsa-miR-5590-5p, hsa-miR-6851-5p, hsa-miR-519e-5p, hsa-miR-4665-5p, hsa-miR-6841-3p, hsa-miR-4252, hsa-miR-6884-5p, hsa-miR-548ai, hsa-miR-548z, hsa-miR-631, hsa-miR-6854-5p, hsa-miR-5704, hsa-miR-152-5p, hsa-miR-4727-5p, hsa-miR-149-5p, hsa-miR-3614-5p, hsa-miR-4477a, hsa-miR-202-5p, hsa-miR-485-5p, hsa-miR-3682-3p,
hsa-miR-211-5p, hsa-miR-6731-5p, hsa-miR-7706, hsa-miR-488-5p, hsa-miR-4725-5p, hsa-miR-6776-3p, hsa-miR-6855-3p, hsa-miR-1288-5p, hsa-miR-423-5p, hsa-miR-302d-5p, hsa-miR-3151-5p, hsa-miR-7161-5p, hsa-miR-4528, hsa-let-7a-5p, hsa-miR-1229-3p, hsa-miR-18b-5p, hsa-miR-323a-3p, hsa-miR-6768-5p, hsa-miR-1915-5p, hsa-miR-6796-5p, hsa-miR-8082, hsa-miR-4420, hsa-miR-4426, hsa-miR-6769a-5p, hsa-miR-4693-3p,
hsa-miR-4670-3p, hsa-miR-5088-5p, hsa-miR-3157-5p, hsa-miR-150-3p, hsa-miR-19b-1-5p, hsa-miR-378e, hsa-miR-137-3p, hsa-miR-3928-3p, hsa-let-7f-2-3p, hsa-miR-4644, hsa-miR-3199, hsa-miR-423-3p, hsa-miR-6815-5p, hsa-miR-6804-3p, hsa-miR-3668, hsa-miR-4700-5p, hsa-miR-193a-3p, hsa-miR-1292-3p, hsa-miR-7155-3p, hsa-miR-5582-3p, hsa-miR-3622b-3p, hsa-miR-6165, hsa-miR-22-3p, hsa-miR-5571-3p, hsa-miR-3065-5p,
hsa-miR-8072, hsa-miR-125b-1-3p, hsa-miR-608, hsa-miR-20b-5p, hsa-miR-3202, hsa-miR-892b, hsa-miR-4761-3p, hsa-let-7e-5p, hsa-miR-640, hsa-miR-138-1-3p, hsa-miR-200c-3p, hsa-miR-6759-5p, hsa-miR-6780a-3p, hsa-miR-6792-3p, hsa-miR-1303, hsa-miR-6753-5p, hsa-miR-8065, hsa-miR-6833-5p, hsa-miR-16-1-3p, hsa-miR-3138, hsa-miR-1249-5p, hsa-miR-4667-3p, hsa-miR-202-3p, hsa-miR-16-5p, hsa-miR-519c-5p,
hsa-miR-10b-5p, hsa-miR-520a-5p, hsa-miR-6865-5p, hsa-miR-1293, hsa-miR-122-3p, hsa-miR-5197-5p, hsa-miR-10a-5p, hsa-miR-370-5p, hsa-miR-520f-3p, hsa-miR-4317, hsa-miR-222-3p, hsa-miR-6830-3p, hsa-miR-3170, hsa-miR-2681-5p, hsa-miR-219a-2-3p, hsa-miR-145-3p, hsa-miR-6835-3p, hsa-miR-4487, hsa-miR-759, hsa-miR-3664-3p, hsa-miR-130a-3p, hsa-miR-197-3p, hsa-miR-3188, hsa-miR-374c-5p, hsa-miR-519a-5p,
hsa-miR-4482-5p, hsa-miR-4295, hsa-miR-516a-3p, hsa-miR-3927-3p, hsa-miR-2116-3p, hsa-miR-6513-3p, hsa-miR-486-3p, hsa-miR-548ae-5p, hsa-miR-4666a-5p, hsa-miR-6785-3p, hsa-miR-1324, hsa-miR-519b-5p, hsa-miR-6511a-5p, hsa-miR-497-5p, hsa-miR-4291, hsa-miR-548g-3p, hsa-miR-3622a-3p, hsa-miR-520g-3p, hsa-let-7f-5p, hsa-miR-129-1-3p, hsa-miR-6766-5p, hsa-miR-6879-5p, hsa-miR-3143, hsa-miR-6864-3p, hsa-miR-4281,
hsa-miR-6852-3p, hsa-miR-194-5p, hsa-miR-3911, hsa-miR-8485, hsa-miR-6515-3p, hsa-miR-374a-3p, hsa-miR-221-5p, hsa-miR-6073, hsa-miR-4700-3p, hsa-miR-6840-3p, hsa-miR-518c-5p, hsa-miR-4436b-3p, hsa-miR-522-5p, hsa-miR-8076, hsa-miR-4680-5p, hsa-miR-4686, hsa-miR-19b-3p, hsa-let-7c-5p, hsa-miR-6893-5p, hsa-miR-6783-3p, hsa-miR-7114-5p, hsa-miR-196b-3p, hsa-miR-4480, hsa-miR-4430, hsa-miR-412-3p,
hsa-miR-3936, hsa-miR-520a-3p, hsa-miR-146b-5p, hsa-miR-6856-5p, hsa-miR-371a-3p, hsa-miR-516b-5p, hsa-miR-3910, hsa-miR-6089, hsa-miR-5089-3p, hsa-miR-6866-5p, hsa-miR-379-5p, hsa-miR-6845-3p, hsa-miR-4279, hsa-miR-548au-3p, hsa-miR-1912-3p, hsa-miR-194-3p, hsa-miR-34b-3p, hsa-miR-548c-5p, hsa-miR-3658, hsa-miR-1199-3p, hsa-miR-4762-5p, hsa-miR-6783-5p, hsa-miR-520f-5p, hsa-miR-4721, hsa-miR-6895-5p,
hsa-miR-6797-5p, hsa-miR-4722-5p, hsa-miR-383-3p, hsa-miR-1470, hsa-miR-1247-5p, hsa-miR-4659a-3p, hsa-miR-527, hsa-miR-149-3p, hsa-miR-5587-5p, hsa-miR-4307, hsa-miR-3689a-3p, hsa-miR-30a-3p, hsa-miR-4764-5p, hsa-miR-548aq-3p, hsa-miR-212-3p, hsa-miR-544a, hsa-miR-3605-5p, hsa-miR-6870-5p, hsa-miR-4648, hsa-miR-503-3p, hsa-miR-6778-3p, hsa-miR-873-3p, hsa-miR-8060, hsa-miR-6735-3p, hsa-miR-593-5p,
hsa-miR-576-5p, hsa-miR-365b-3p, hsa-miR-6127, hsa-miR-93-5p, hsa-miR-708-3p, hsa-miR-5197-3p, hsa-miR-4268, hsa-miR-3960, hsa-miR-33a-3p, hsa-miR-433-5p, hsa-miR-548b-5p, hsa-miR-6795-3p, hsa-miR-301a-3p, hsa-miR-34b-5p, hsa-miR-6805-5p, hsa-miR-5579-3p, hsa-miR-155-3p, hsa-miR-4725-3p, hsa-miR-550a-5p, hsa-miR-6836-3p, hsa-miR-7157-5p, hsa-miR-4660, hsa-miR-5581-5p, hsa-miR-548c-3p, hsa-miR-5008-5p,
hsa-miR-302b-5p, hsa-miR-499a-3p, hsa-miR-548ar-5p, hsa-miR-6760-3p, hsa-miR-92a-3p, hsa-miR-5681b, hsa-miR-320c, hsa-miR-1295b-5p, hsa-miR-7515, hsa-miR-330-3p, hsa-miR-185-5p, hsa-miR-4773, hsa-miR-6831-5p, hsa-miR-25-5p, hsa-miR-3919, hsa-miR-143-5p, hsa-miR-323b-3p, hsa-miR-192-3p, hsa-miR-4524b-5p, hsa-miR-520e-3p, hsa-miR-1237-5p, hsa-miR-624-3p, hsa-miR-106b-5p, hsa-miR-519a-3p, hsa-miR-559,
hsa-miR-885-5p, hsa-miR-3136-5p, hsa-miR-3913-5p, hsa-miR-491-5p, hsa-miR-4438, hsa-miR-190a-3p, hsa-miR-3157-3p, hsa-miR-744-5p, hsa-miR-519e-3p, hsa-miR-4527, hsa-miR-7976, hsa-miR-940, hsa-miR-4472, hsa-miR-196a-3p, hsa-miR-302b-3p, hsa-miR-330-5p, hsa-miR-4797-5p, hsa-miR-486-5p, hsa-miR-370-3p, hsa-miR-3907, hsa-miR-4733-3p, hsa-miR-6742-5p, hsa-miR-504-5p, hsa-miR-378f, hsa-miR-603,
hsa-miR-1255b-2-3p, hsa-miR-181a-5p, hsa-miR-6877-3p, hsa-miR-4748, hsa-miR-3148, hsa-miR-1226-3p, hsa-miR-6129, hsa-miR-4779, hsa-miR-3674, hsa-miR-599, hsa-miR-888-5p, hsa-miR-654-3p, hsa-miR-6827-5p, hsa-miR-3125, hsa-miR-4271, hsa-miR-7106-5p, hsa-miR-487a-3p, hsa-miR-6501-5p, hsa-miR-8080, hsa-miR-1275, hsa-miR-6862-5p, hsa-miR-3616-3p, hsa-miR-99b-3p, hsa-miR-765, hsa-miR-6790-3p,
hsa-miR-4465, hsa-miR-6512-3p, hsa-miR-2277-3p, hsa-miR-586, hsa-miR-6892-3p, hsa-miR-6748-3p, hsa-miR-6846-5p, hsa-miR-6786-3p, hsa-miR-6785-5p, hsa-miR-7111-3p, hsa-miR-5698, hsa-miR-3169, hsa-miR-26a-1-3p, hsa-miR-4311, hsa-miR-6779-3p, hsa-miR-506-3p, hsa-miR-6502-3p, hsa-miR-6886-3p, hsa-miR-449b-3p, hsa-miR-1271-5p, hsa-miR-3690, hsa-miR-192-5p, hsa-miR-2355-3p, hsa-miR-6130, hsa-miR-4735-5p,
hsa-miR-3128, hsa-miR-4803, hsa-miR-144-5p, hsa-miR-4453, hsa-miR-506-5p, hsa-miR-5680, hsa-miR-493-3p, hsa-miR-3127-5p, hsa-miR-1268b, hsa-miR-6769a-3p, hsa-miR-96-3p, hsa-miR-542-5p, hsa-miR-92a-1-5p, hsa-miR-652-3p, hsa-miR-6782-3p, hsa-miR-2392, hsa-miR-208b-3p, hsa-miR-3155a, hsa-miR-539-3p, hsa-miR-641, hsa-miR-4746-3p, hsa-miR-891a-3p, hsa-miR-1277-5p, hsa-miR-4524a-3p, hsa-miR-567,
hsa-miR-505-5p, hsa-miR-4731-3p, hsa-miR-8071, hsa-miR-6720-5p, hsa-miR-124-5p, hsa-miR-150-5p, hsa-miR-874-3p, hsa-miR-612, hsa-miR-99a-5p, hsa-miR-7973, hsa-miR-376a-5p, hsa-miR-98-5p, hsa-miR-548ae-3p, hsa-miR-8055, hsa-miR-8061, hsa-miR-3685, hsa-miR-6791-5p, hsa-miR-377-5p, hsa-miR-6867-5p, hsa-miR-4739, hsa-miR-328-5p, hsa-miR-494-3p, hsa-miR-181b-2-3p, hsa-miR-1285-3p, hsa-miR-548bb-3p,
hsa-miR-6859-3p, hsa-miR-29c-5p, hsa-miR-4313, hsa-miR-449c-5p, hsa-miR-7151-3p, hsa-miR-6853-5p, hsa-miR-492, hsa-miR-136-5p, hsa-miR-181d-5p, hsa-miR-129-5p, hsa-miR-4743-3p, hsa-miR-362-5p, hsa-miR-126-3p, hsa-miR-3665, hsa-miR-1343-3p, hsa-miR-616-3p, hsa-miR-3615, hsa-miR-514b-3p, hsa-miR-6830-5p, hsa-miR-3190-3p, hsa-miR-6839-5p, hsa-miR-548as-3p, hsa-miR-5591-5p, hsa-miR-578, hsa-miR-1233-3p,
hsa-miR-3714, hsa-miR-3691-5p, hsa-miR-5007-3p, hsa-miR-6769b-3p, hsa-miR-342-5p, hsa-miR-4760-5p, hsa-miR-21-3p, hsa-miR-1178-5p, hsa-miR-3679-5p, hsa-miR-5589-5p, hsa-miR-7162-5p, hsa-miR-16-2-3p, hsa-miR-425-5p, hsa-miR-7155-5p, hsa-miR-380-5p, hsa-miR-146a-5p, hsa-miR-6743-5p, hsa-miR-7703, hsa-miR-4778-5p, hsa-miR-3909, hsa-miR-1260a, hsa-miR-214-3p, hsa-miR-892a, hsa-miR-125a-5p, hsa-miR-7113-5p,
hsa-miR-31-3p, hsa-miR-4703-3p, hsa-miR-6721-5p, hsa-miR-638, hsa-miR-4738-3p, hsa-miR-7977, hsa-miR-4283, hsa-miR-6764-5p, hsa-miR-1227-3p, hsa-miR-363-3p, hsa-miR-6756-3p, hsa-miR-4329, hsa-miR-19b-2-5p, hsa-miR-1279, hsa-miR-3159, hsa-miR-1185-5p, hsa-miR-1258, hsa-miR-1-3p, hsa-miR-4732-5p, hsa-miR-4757-5p, hsa-miR-183-3p, hsa-miR-23b-3p, hsa-miR-6504-3p, hsa-miR-301b-5p, hsa-miR-4273,
hsa-miR-3614-3p, hsa-miR-875-5p, hsa-miR-3667-3p, hsa-miR-4418, hsa-miR-487a-5p, hsa-miR-4697-3p, hsa-miR-3196, hsa-miR-483-5p, hsa-miR-4781-3p, hsa-miR-766-3p, hsa-miR-3158-3p, hsa-miR-1233-5p, hsa-miR-519d-3p, hsa-miR-6804-5p, hsa-miR-6872-3p, hsa-miR-655-3p, hsa-miR-570-3p, hsa-miR-3664-5p, hsa-miR-664a-3p, hsa-miR-526a-5p, hsa-miR-140-5p, hsa-miR-6074, hsa-miR-4667-5p, hsa-miR-6873-3p, hsa-miR-450a-1-3p,
hsa-miR-15b-5p, hsa-miR-7159-5p, hsa-miR-596, hsa-miR-6875-5p, hsa-miR-3180-5p, hsa-miR-7113-3p, hsa-miR-7152-5p, hsa-miR-6739-5p, hsa-miR-7-1-3p, hsa-miR-4649-3p, hsa-miR-214-5p, hsa-miR-6859-5p, hsa-miR-146a-3p, hsa-miR-6728-5p, hsa-miR-1295b-3p, hsa-miR-595, hsa-miR-5089-5p, hsa-miR-30d-5p, hsa-miR-513c-3p, hsa-miR-371b-3p, hsa-miR-3189-3p, hsa-miR-550a-3p, hsa-miR-182-5p, hsa-miR-4673, hsa-miR-4753-3p,
hsa-miR-6503-3p, hsa-miR-103b, hsa-miR-154-3p, hsa-miR-7853-5p, hsa-miR-548aj-5p, hsa-miR-324-5p, hsa-miR-1909-3p, hsa-miR-650, hsa-miR-6893-3p, hsa-miR-125b-5p, hsa-miR-3127-3p, hsa-miR-6754-5p, hsa-miR-769-3p, hsa-miR-6816-5p, hsa-miR-6828-3p, hsa-miR-4469, hsa-miR-361-5p, hsa-miR-623, hsa-miR-4801, hsa-miR-3119, hsa-miR-203a-5p, hsa-miR-372-5p, hsa-miR-6747-5p, hsa-miR-6749-5p, hsa-miR-7845-5p,
hsa-miR-219b-5p, hsa-miR-365a-3p, hsa-miR-7855-5p, hsa-miR-3689b-3p, hsa-miR-675-3p, hsa-miR-1193, hsa-miR-583, hsa-miR-675-5p, hsa-miR-877-5p, hsa-miR-6874-5p, hsa-miR-450a-2-3p, hsa-miR-6737-5p, hsa-miR-6808-3p, hsa-miR-6826-5p, hsa-miR-5588-5p, hsa-miR-657, hsa-miR-1206, hsa-miR-4734, hsa-miR-1321, hsa-miR-4757-3p, hsa-miR-4322, hsa-miR-5694, hsa-miR-34c-3p, hsa-miR-5702, hsa-miR-513b-3p,
hsa-miR-4795-3p, hsa-miR-4729, hsa-miR-4496, hsa-miR-3937, hsa-miR-548ah-3p, hsa-miR-3129-3p, hsa-miR-7156-3p, hsa-miR-4323, hsa-miR-128-1-5p, hsa-miR-5001-3p, hsa-miR-4719, hsa-miR-449a, hsa-miR-7154-3p, hsa-miR-4639-3p, hsa-miR-5010-3p, hsa-miR-4264, hsa-miR-3681-3p, hsa-miR-5585-3p, hsa-miR-487b-3p, hsa-miR-3925-5p, hsa-miR-6770-5p, hsa-miR-939-3p, hsa-miR-548i, hsa-miR-4276, hsa-miR-3646,
hsa-miR-1256, hsa-miR-653-3p

microRNA set: Gastric cancer
